Organism: Sus scrofa
Source: Gene Ontology annotations
Aspect: molecular function
Evidence codes: IBA biological aspect of ancestor; IEA electronic annotation

Genes annotated directly (4):
- RC3H1 (ring finger and CCCH-type domains 1): enables, IEA
- RC3H2 (ring finger and CCCH-type domains 2): enables, IEA
- SRSF3 (serine and arginine rich splicing factor 3): enables, IEA
- ZFP36L1 (ZFP36 ring finger protein like 1): enables, IBA

GO term: protein-RNA sequence-specific adaptor activity
A protein adaptor activity characterized by the capacity to selectively recognize and interact with RNA molecules in a sequence-specific manner. Entities possessing this activity typically exhibit discerning binding preferences for specific nucleotide sequences within RNA molecules, enabling the identification and engagement of distinct RNA motifs or structural elements. This function is integral to various biological processes, including RNA processing, transport, and regulatory mechanisms, contributing to the specificity and precision of cellular RNA-related activities.
Identifier: GO:0160134
Parent terms: is a protein-RNA adaptor activity
